Organism: Candida parapsilosis CDC317
Source: Gene Ontology annotations
Aspect: biological process
Evidence codes: IEA electronic annotation

Genes annotated directly (2):
- CNH1 (Cnh1p): acts upstream of or within, IEA
- NHX1 (bifunctional K:H/Na:H antiporter): acts upstream of or within, IEA

GO term: sodium ion transport
The directed movement of sodium ions (Na+) into, out of or within a cell, or between cells, by means of some agent such as a transporter or pore.
Identifier: GO:0006814
Synonyms: sodium transport
Parent terms: is a metal ion transport
